Gene set: cyclin-dependent protein kinase activity (GO:0097472)
Species: Saccharomyces cerevisiae
Database: YeastEnrichr library GO Molecular Function 2018
Set type: genes annotated to a Gene Ontology molecular function

Genes (9):
CAK1 CDC28 CTK1 KDX1 KIN28 PHO85 SGV1 SSN3 YGK3
